Pathway: calcium/calcium-mediated signaling pathway
Species: Rattus norvegicus
Database: Rat Genome Database Pathway Ontology annotations
Description: Calcium signaling impacts on a large and diverse spectrum of cellular processes such as gene expression and cell death, proliferation, muscle contraction and energy metabolism, learning, memory and synaptic plasticity. Calcium acts in signal transduction as a first as well as a second messenger. Calcium transport, which controls and maintains the calcium gradient, and calcium signaling, which the gradient promotes, are inextricably connected in the fabric of calcium homeostasis.
Identifier: PW:0001140
Parent terms: is a signaling pathway; part of calcium homeostasis pathway
Child terms with annotated genes: calcium/calmodulin dependent signaling pathway (38); calcium signaling pathway via the calcium-sensing receptor (12)
Evidence codes: IEA electronic annotation; IMP mutant phenotype; ISO sequence orthology

Genes annotated directly (91):
- Kcnn4 (potassium calcium-activated channel subfamily N member 4): ISO PMID:21942705
- Stim1 (stromal interaction molecule 1): ISO PMID:22914293
- Tpcn1 (two pore segment channel 1): ISO PMID:20018950
- Guca1a (guanylate cyclase activator 1A): ISO PMID:20668007
- Cacna1h (calcium voltage-gated channel subunit alpha1 H): IEA from KEGG; ISO PMID:21746798
- S100g (S100 calcium binding protein G): ISO PMID:20943758
- Cacna1d (calcium voltage-gated channel subunit alpha1 D): IEA from KEGG; ISO PMID:21746798
- Slc24a4 (solute carrier family 24 member 4): ISO PMID:17716241
- Cnga3 (cyclic nucleotide gated channel subunit alpha 3): ISO PMID:22435804
- Orai3 (ORAI calcium release-activated calcium modulator 3): ISO PMID:22914293
- Stim2 (stromal interaction molecule 2): ISO PMID:22914293
- Ryr3 (ryanodine receptor 3): IEA from KEGG; ISO PMID:20961976
- Slc24a3 (solute carrier family 24 member 3): ISO PMID:17716241
- Kcnip3 (potassium voltage-gated channel interacting protein 3): ISO PMID:20668007
- S100a1 (S100 calcium binding protein A1): ISO PMID:16129693; ISO PMID:17964289
- S100b (S100 calcium binding protein B): ISO PMID:17964289
- Cacnb3 (calcium voltage-gated channel auxiliary subunit beta 3): ISO PMID:21746798
- Cacnb4 (calcium voltage-gated channel auxiliary subunit beta 4): ISO PMID:21746798
- Tnnc1 (troponin C1, slow skeletal and cardiac type): IEA from KEGG; ISO PMID:17964289
- Cacna1i (calcium voltage-gated channel subunit alpha1 I): IEA from KEGG; ISO PMID:21746798
- Tpcn2 (two pore segment channel 2): ISO PMID:20018950
- Itpr1 (inositol 1,4,5-trisphosphate receptor, type 1): IEA from KEGG; ISO PMID:19133301
- Kcnn3 (potassium calcium-activated channel subfamily N member 3): ISO PMID:21942705
- Slc24a5 (solute carrier family 24 member 5): ISO PMID:17716241
- Cnga1 (cyclic nucleotide gated channel subunit alpha 1): ISO PMID:22435804
- Mcu (mitochondrial calcium uniporter): ISO PMID:22850819
- Cacnb2 (calcium voltage-gated channel auxiliary subunit beta 2): ISO PMID:21746798
- Trpv5 (transient receptor potential cation channel, subfamily V, member 5): ISO PMID:20716668
- Calm3 (calmodulin 3): IEA from KEGG; ISO PMID:10884684; ISO PMID:18083096
- Ocm (oncomodulin): ISO PMID:20943758
- Slc24a2 (solute carrier family 24 member 2): ISO PMID:17716241
- Atp2a3 (ATPase sarcoplasmic/endoplasmic reticulum Ca2+ transporting 3): IEA from KEGG; ISO PMID:19789383
- Orai2 (ORAI calcium release-activated calcium modulator 2): ISO PMID:22914293
- Slc8a3 (solute carrier family 8 member A3): IEA from KEGG; ISO PMID:17716241
- Orai1 (ORAI calcium release-activated calcium modulator 1): ISO PMID:22914293
- Cacna1b (calcium voltage-gated channel subunit alpha1 B): IEA from KEGG; ISO PMID:21746798
- Atp2c1 (ATPase secretory pathway Ca2+ transporting 1): ISO PMID:19789383
- Cacna1g (calcium voltage-gated channel subunit alpha1 G): IEA from KEGG; ISO PMID:21746798
- Cacna1f (calcium voltage-gated channel subunit alpha1 F): IEA from KEGG; ISO PMID:21746798
- Cacna1c (calcium voltage-gated channel subunit alpha1 C): IEA from KEGG; ISO PMID:21746798
- Calb1 (calbindin 1): ISO PMID:20943758
- Slc8a1 (solute carrier family 8 member A1): IEA from KEGG; ISO PMID:17716241
- Calm1 (calmodulin 1): IEA from KEGG; ISO PMID:10884684; ISO PMID:18083096
- Atp2c2 (ATPase secretory pathway Ca2+ transporting 2): ISO PMID:19789383
- Calm2 (calmodulin 2): IEA from KEGG; ISO PMID:10884684; ISO PMID:18083096
- Mcoln1 (mucolipin TRP cation channel 1): ISO PMID:20716668
- Cngb1 (cyclic nucleotide gated channel subunit beta 1): ISO PMID:22435804
- Calb2 (calbindin 2): ISO PMID:20943758
- S100a4 (S100 calcium-binding protein A4): ISO PMID:17964289
- Cimip3 (ciliary microtubule inner protein 3): ISO PMID:20668007
- Trpv6 (transient receptor potential cation channel, subfamily V, member 6): ISO PMID:20716668
- Calr (calreticulin): ISO PMID:20356453
- Syt7 (synaptotagmin 7): ISO PMID:15534041; ISO PMID:18713958
- Cacna1a (calcium voltage-gated channel subunit alpha1 A): IEA from KEGG; ISO PMID:21746798
- Ncs1 (neuronal calcium sensor 1): ISO PMID:20668007
- Cnga2 (cyclic nucleotide gated channel subunit alpha 2): ISO PMID:22435804
- Guca1b (guanylate cyclase activator 1B): ISO PMID:20668007
- Ryr2 (ryanodine receptor 2): IEA from KEGG; ISO PMID:20961976
- Cabp1 (calcium binding protein 1): ISO PMID:20668007
- Rcvrn (recoverin): ISO PMID:20668007
- Itpr3 (inositol 1,4,5-trisphosphate receptor, type 3): IEA from KEGG; ISO PMID:19133301
- Casq2 (calsequestrin 2): ISO PMID:20356453
- Cngb3 (cyclic nucleotide gated channel subunit beta 3): ISO PMID:22435804
- Atp2a1 (ATPase sarcoplasmic/endoplasmic reticulum Ca2+ transporting 1): IEA from KEGG; ISO PMID:19789383
- Atp2b1 (ATPase plasma membrane Ca2+ transporting 1): IEA from KEGG; ISO PMID:19789383
- Guca2b (guanylate cyclase activator 2B): ISO PMID:20668007
- Cabp2 (calcium binding protein 2): ISO PMID:20668007
- Cnga4 (cyclic nucleotide gated channel subunit alpha 4): ISO PMID:22435804
- Cacnb1 (calcium voltage-gated channel auxiliary subunit beta 1): ISO PMID:21746798
- Syt9 (synaptotagmin 9): IMP PMID:11751925; ISO PMID:18713958
- Slc24a1 (solute carrier family 24 member 1): ISO PMID:17716241
- Kcnip1 (potassium voltage-gated channel interacting protein 1): ISO PMID:20668007
- Pvalb (parvalbumin): ISO PMID:20943758
- Kcnip2 (potassium voltage-gated channel interacting protein 2): ISO PMID:20668007
- Kcnn1 (potassium calcium-activated channel subfamily N member 1): ISO PMID:21942705
- Cacna1e (calcium voltage-gated channel subunit alpha1 E): IEA from KEGG; ISO PMID:21746798
- Atp2b2 (ATPase plasma membrane Ca2+ transporting 2): IEA from KEGG; ISO PMID:19789383
- Atp2a2 (ATPase sarcoplasmic/endoplasmic reticulum Ca2+ transporting 2): IEA from KEGG; ISO PMID:19789383
- Itpr2 (inositol 1,4,5-trisphosphate receptor, type 2): IEA from KEGG; ISO PMID:19133301
- Cacna1s (calcium voltage-gated channel subunit alpha1 S): IEA from KEGG; ISO PMID:21746798
- Kcnip4 (potassium voltage-gated channel interacting protein 4): ISO PMID:20668007
- Tnnc2 (troponin C2, fast skeletal type): IEA from KEGG; ISO PMID:17964289
- Cabp4 (calcium binding protein 4): ISO PMID:20668007
- Kcnn2 (potassium calcium-activated channel subfamily N member 2): ISO PMID:21942705
- Casq1 (calsequestrin 1): ISO PMID:20356453
- Slc8a2 (solute carrier family 8 member A2): IEA from KEGG; ISO PMID:17716241
- Syt1 (synaptotagmin 1): IMP PMID:11751925; ISO PMID:15534041
- Slc8b1 (solute carrier family 8 member B1): ISO PMID:22850819
- Atp2b4 (ATPase plasma membrane Ca2+ transporting 4): IEA from KEGG; ISO PMID:19789383
- Ryr1 (ryanodine receptor 1): ISO PMID:20961976
- Atp2b3 (ATPase plasma membrane Ca2+ transporting 3): IEA from KEGG; ISO PMID:19789383

Genes annotated directly: IEA from KEGG (150):
Mylk Cysltr1 Gna11 Tbxa2r Avpr1a Ltb4r2 Plcg2 Adra1b Adcy4 Lhcgr Adcy3 Drd1 Bst1 Nos1 Grm5 Adrb1 Ppp3r1 Slc25a5-ps11 P2rx6 Adcy8 Htr5a Prkx Ptk2b Slc25a31 Htr4
F2r Ednrb Htr2c Chp2 P2rx4 Ppidl1 Pdgfra Grm1 Egfr Htr2a Htr7 Htr5b Hrh1 Sphk2 Phka1 Phkg2 Chp1l1 Chrm1 Pde1a Trhr Ppp3cc LOC120102456 P2rx1 Grin2d Itpkb
Gna15 Ppp3cb Pde1b Prkaca Htr2b Camk2g Ptger3 Grpr Adrb3 Adcy1 Ednra P2rx7 P2rx3 Tacr1 Pde1c Ppid Plcd1 Plce1 Erbb3 Calml5 Prkacb Plcb1 Chrna7 Slc25a4 Itpka
Cckbr Pdgfrb Plcg1 Camk4 Vdac1 Chrm3 Adcy9 Ptger1 Htr6 Ptgfr Agtr1a Camk2a Ntsr1 Ppp3r2 Adcy2 Grin1 Gna14 Plcb3 Sphk1 Adora2a Calml3 Nos2 Vdac3 Erbb2 Adra1d
Camk2d Plcb2 Adra1a Hrh2 Trpc1 Slc25a5 Tacr2 Bdkrb2 Prkca Tacr3 Cd38 Plcd4 P2rx5 Adrb2 Drd5 Mylk2 Mylk3 Plcb4 Phkg1 Oxtr Plcz1 Adcy7 Adora2b Mlnr Gnal
Cysltr2 Phka2 Grin2c Gnas P2rx2 Ppp3ca Bdkrb1 Prkcb Chrm5 Avpr1b Pln Plcd3 Agtr1b Prkcg Phkb Gnaq Chp1 Vdac2 Cckar Nos3 Ptafr Grin2a Camk2b Chrm2 Erbb4

Further genes annotated to more specific terms (31):
Nfatc3, Nfatc4, Grk3, Camk2n1, Rcan1, Cacng2, Rgs5, Flna, Nfatc2, Hdac5, Gria1, Rhoa, Syngap1, Ppp2ca, Camk2n2, Grk2, Dlg1, Arrb1, Lrrc7, Grk4, Ppm1f, Arrb2, Rgs4, Casr, Ppp1cc,
Rgs2, Grin2b, Hdac4, Scn5a, Rgs12, Ppm1e
